Organism: Homo sapiens
Source: Probes & Drugs

Targets (11):
- HPGD (15-hydroxyprostaglandin dehydrogenase): biochemical pActivity 5.0
- TDP1 (tyrosyl-DNA phosphodiesterase 1): biochemical pActivity 4.5
- ALOX15 (arachidonate 15-lipoxygenase): biochemical pActivity 4.9
- ALDH1A1 (aldehyde dehydrogenase 1 family member A1): biochemical pActivity 4.7
- CYP3A4 (cytochrome P450 family 3 subfamily A member 4): biochemical pActivity 4.6
- TXNRD1 (thioredoxin reductase 1): biochemical pActivity 4.0
- HIF1A (hypoxia inducible factor 1 subunit alpha): biochemical pActivity 4.1
- TSHR (thyroid stimulating hormone receptor): biochemical pActivity 5.3
- TXNRD2 (thioredoxin reductase 2): biochemical pActivity 4.0
- TXNRD3 (thioredoxin reductase 3): biochemical pActivity 4.0
- TRXR: biochemical pActivity 5.1

Compound: CHLORALIN
